# Metabolic Syndrome X

Organism: Homo sapiens
Source: DisGeNET, curated associations
Class: Disease or Syndrome

Associated genes (21):
- IL18 (interleukin 18): score 0.60; CTD; 1 papers
- LEP (leptin): score 0.60; CTD; 2 papers
- NOS3 (nitric oxide synthase 3): score 0.60; CTD; 3 papers
- SIRT1 (sirtuin 1): score 0.60; CTD; 1 papers
- CRP (C-reactive protein): score 0.40; CTD; 1 papers
- HTR2C (5-hydroxytryptamine receptor 2C): score 0.40; CTD; 3 papers
- IL6 (interleukin 6): score 0.40; CTD; 1 papers
- PON1 (paraoxonase 1): score 0.40; CTD; 1 papers
- CCL2 (C-C motif chemokine ligand 2): score 0.40; CTD; 2 papers
- SHBG (sex hormone binding globulin): score 0.40; CTD; 2 papers
- ADIPOQ (adiponectin, C1Q and collagen domain containing): score 0.40; CTD; 4 papers
- RETN (resistin): score 0.40; CTD; 1 papers
- INS (insulin): score 0.36; CTD; 2 papers
- INPPL1 (inositol polyphosphate phosphatase like 1): score 0.35; CTD; 1 papers
- LBP (lipopolysaccharide binding protein): score 0.34; CTD; 1 papers
- NR1I2 (nuclear receptor subfamily 1 group I member 2): score 0.34; CTD; 1 papers
- TRIB3 (tribbles pseudokinase 3): score 0.33; CTD; 1 papers
- HMGA1 (high mobility group AT-hook 1): score 0.32; CTD; 1 papers
- NR1I3 (nuclear receptor subfamily 1 group I member 3): score 0.32; CTD; 1 papers
- CELA2A (chymotrypsin like elastase 2A): score 0.31; CTD; 1 papers
- NEIL1 (nei like DNA glycosylase 1): score 0.31; CTD; 2 papers

UMLS: C0524620
